Organism: Homo sapiens
Source: Harmonizome
Chemical-gene interactions curated from literature

## Mineral Waters
Genes: AHR

## N-alpha-(2-carboxyl)benzoyl-N5-(2-fluoro-1-iminoethyl)ornithine amide
Genes: PADI4, PARP1

## alpha-MSH
Genes: CARTPT

## Etidronic Acid
A 1,1-bis(phosphonic acid) that is (ethane-1,1-diyl)bis(phosphonic acid) having a hydroxy substituent at the 1-position. It inhibits the formation, growth, and dissolution of hydroxyapatite crystals by chemisorption to calcium phosphate surfaces. (Chemical Entities of Biological Interest Ontology, CHEBI_4907)
Genes: NR1I2, TNF

## curcumin III
Genes: ABCC1

## 2,4,5-Trichlorophenoxyacetic Acid
A chlorophenoxyacetic acid that is phenoxyacetic acid in which the ring hydrogens at postions 2, 4 and 5 are substituted by chlorines. (Chemical Entities of Biological Interest Ontology, CHEBI_27903)
Genes: AR, CYP3A7, EPHX1, EPHX2, ESR1

## 2-(4-toluidino)-6-naphthalenesulfonic acid
Genes: GSTM1, GSTM3, GSTP1

## naphthol AS-E phosphate
Genes: EGF, FSHB, MAPK1, MAPK3

## Vitamin U
Genes: BHMT, BHMT2, MAPK1, MAPK3

## albendazole sulfoxide
Genes: ABCG2

## glutaric acid
An alpha,omega-dicarboxylic acid that is a linear five-carbon dicarboxylic acid. (Chemical Entities of Biological Interest Ontology, CHEBI_17859)
Genes: SLC22A11, SLC22A6

## Carboxylic Acids
A carbon oxoacid acid carrying at least one -C(=O)OH group and having the structure RC(=O)OH, where R is any any monovalent functional group. Carboxylic acids are the most common type of organic acid. (Chemical Entities of Biological Interest Ontology, CHEBI_33575)
Genes: HCAR3, SLC5A8, TOP2A

## silver chloride
Genes: ATP7A

## 11,14,15-trihydroxyeicosa-5,8,12-trienoic acid
Genes: ALOX15

## poly(N-isopropylacrylamide-N-tert-butylacrylamide)copolymer
Genes: MAPK1, MAPK3, PTK2

## nafenopin-coenzyme A
Genes: GSTA1

## hexaarginine amide
Genes: MMP14

## alpha-carotene
A cyclic carotene with a beta- and an epsilon-ring at opposite ends respectively. (Chemical Entities of Biological Interest Ontology, CHEBI_28425)
Genes: MGMT

## 4-nitrophenyl butyrate
Genes: CES1, CES3

## Ethyl Biscoumacetate
Genes: F10

## caloxin 1b1
Genes: ATP2B1, ATP2B4

## 1-(beta-naphthylmethyl)-6,7-dihydroxy-1,2,3,4-tetra-hydroisoquinoline
Genes: IFNG, NOS2, RELA

## xanthurenic acid
A quinolinemonocarboxylic acid that is quinoline-2-carboxylic acid substituted by hydroxy groups at C-4 and C-8. (Chemical Entities of Biological Interest Ontology, CHEBI_10072)
Genes: AHR

## myristoylated autocamtide-2-related inhibitory peptide
Genes: CAMK2A

## tocotrienol, beta
Genes: NCOR1, NR1I2

## manganese (III) meso-tetrakis(N-ethylpyridinium-2-yl)porphyrin
Genes: CASP3, CASP9, CTNNB1, FLNA

## arginyl-glycyl-aspartic acid
Genes: ITGA5, ITGAV, ITGB3, MAPK1, MAPK3, TP53

## (1-(2-(bis(4-fluorophenyl)methoxy)ethyl)-4-(3-hydroxy-3-phenylpropyl) piperazinyl decanoate)
Genes: DRD2, DRD3, SLC6A3

## 4-nitrobenzyl chloride
Genes: GSTT1

## Gonadotropin-Releasing Hormone
Genes: ESR1, UBE2D2


Collection: CTD Gene-Chemical Interactions
